NSC640559
Homo sapiens, DSigDB

Evidence: ChEMBL activity

Targets (2):
- NQO1 (NAD(P)H quinone dehydrogenase 1)
- NQO2 (N-ribosyldihydronicotinamide:quinone dehydrogenase 2)
